Organism: Pseudomonas aeruginosa PAO1
Source: Gene Ontology annotations
Aspect: biological process
Evidence codes: IBA biological aspect of ancestor

Genes annotated directly (1):
- PA1164 (hypothetical protein): involved in, IBA

GO term: cyclic threonylcarbamoyladenosine biosynthetic process
The chemical reactions and pathways resulting in the formation of cyclic threonylcarbamoyladenosine, a modified nucleoside found in some tRNA molecules.
Identifier: GO:0061504
Parent terms: is a tRNA modification
